Organism: Gallus gallus
Source: Gene Ontology annotations
Aspect: biological process
Evidence codes: IBA biological aspect of ancestor; IEA electronic annotation; ISS sequence or structural similarity

Genes annotated directly (3):
- SLC30A3 (solute carrier family 30 member 3): involved in, IBA; IEA
- SLC30A4 (solute carrier family 30 member 4): involved in, IBA; IEA
- SLC39A9 (solute carrier family 39 member 9): involved in, IEA; ISS

Genes annotated directly: involved in, IBA (5):
- SLC30A1 (solute carrier family 30 member 1)
- SLC30A8 (solute carrier family 30 member 8)
- SLC30A10 (solute carrier family 30 member 10)
- SLC39A13 (solute carrier family 39 member 13)
- SLC30A2 (solute carrier family 30 member 2)

Genes annotated directly: involved in, IEA (10):
SLC39A8, SLC39A10, SLC11A1, A0A8V0YTP2, TRPM2, SLC30A9, SLC39A6, SLC39A5, SLC39A3, SLC1A1

Further genes annotated to more specific terms (7):
- SLC30A5 (solute carrier family 30 member 5)
- SLC39A12 (solute carrier family 39 member 12)
- SLC30A6 (solute carrier family 30 member 6)
- SLC39A11 (solute carrier family 39 member 11)
- AP3D1 (adaptor related protein complex 3 delta 1 subunit)
- TMEM163 (transmembrane protein 163)
- SLC30A7 (solute carrier family 30 member 7)

GO term: zinc ion transmembrane transport
A process in which a zinc II ion is transported from one side of a membrane to the other by means of some agent such as a transporter or pore.
Identifier: GO:0071577
Synonyms: zinc II ion transmembrane transport; zinc ion membrane transport; zinc transmembrane transport
Parent terms: is a zinc ion transport; is a monoatomic cation transmembrane transport
Child terms with annotated genes: zinc ion import into organelle (10); zinc ion import across plasma membrane (7); zinc export across plasma membrane (1)
